# Bupropion

Organism: Homo sapiens
Source: Enrichr library MAGMA Drugs and Diseases
Set type: genes mapped to variants associated with a trait
Resource: https://github.com/nybell/drugsets/tree/main/DATA/GENESETS

Genes (17):
GALR1 EPB41 PRL SLC6A4 SLC6A2 FKBP5 DRD1 HTR2A ANKK1 ACE COMT CYP2A6 SACM1L DRD2 SLC18A2 DBH SLC6A3
